# COR-L88

Organism: Homo sapiens
Source: Harmonizome dataset COSMIC Cell Line Gene CNV Profiles
Set type: cell line
Association: gene-cell line associations by copy number variation of gene across cell lines
Measurement: copy number variation by microarray

disease: carcinoma, lung small cell (Cell Line Ontology, CLO_0002594)

High copy number (18):
- ZNF684 (zinc finger protein 684)
- EXO5 (exonuclease 5)
- ZFP69B (ZFP69 zinc finger protein B)
- ZFP69 (ZFP69 zinc finger protein)
- COL9A2 (collagen type IX alpha 2 chain)
- SMAP2 (small ArfGAP2)
- PPT1 (palmitoyl-protein thioesterase 1)
- ZMPSTE24 (zinc metallopeptidase STE24)
- TMCO2 (transmembrane and coiled-coil domains 2)
- RLF (RLF zinc finger)
- CAP1 (cyclase associated actin cytoskeleton regulatory protein 1)
- MFSD2A (MFSD2 lysolipid transporter A, lysophospholipid)
- BMP8B (bone morphogenetic protein 8b)
- PPIE (peptidylprolyl isomerase E)
- OXCT2 (3-oxoacid CoA-transferase 2)
- TRIT1 (tRNA isopentenyltransferase 1)
- ADAM2 (ADAM metallopeptidase domain 2)
- ADAM18 (ADAM metallopeptidase domain 18)

Low copy number (20):
- SPANXA2 (SPANX family member A2)
- SPANXC (SPANX family member C)
- SPANXA2-OT1 (SPANXA2 overlapping transcript 1)
- RHD (Rh blood group D antigen)
- MYH9 (myosin heavy chain 9)
- OR52N5 (olfactory receptor family 52 subfamily N member 5)
- DEFB4A (defensin beta 4A)
- FAM90A7 (family with sequence similarity 90 member A7)
- SPAG11A (sperm associated antigen 11A)
- FAM90A10 (family with sequence similarity 90 member A10)
- DEFB107B (defensin beta 107B)
- DEFB107A (defensin beta 107A)
- DEFB105A (defensin beta 105A)
- ZNF705B (zinc finger protein 705B)
- DEFB104B (defensin beta 104B)
- DEFB106A (defensin beta 106A)
- DEFB4B (defensin beta 4B)
- SPAG11B (sperm associated antigen 11B)
- DEFB103A (defensin beta 103A)
- OR52N1 (olfactory receptor family 52 subfamily N member 1)
